Disease: SLC6A3-related dopamine transporter deficiency syndrome
Species: Homo sapiens
Database: GenCC gene-disease validity submissions
Identifier: MONDO:0700117

Genes (1):
- SLC6A3 (solute carrier family 6 member 3): definitive (autosomal recessive, ClinGen) PMID:1948034 PMID:12958210
